Organism: Danio rerio
Source: Gene Ontology annotations
Aspect: biological process
Evidence codes: IMP mutant phenotype

Genes annotated directly (1):
- porcn (porcupine O-acyltransferase): acts upstream of or within, IMP PMID:22357957

Further genes annotated to more specific terms (13):
- zdhhc2 (zDHHC palmitoyltransferase 2)
- zdhhc12a (zDHHC palmitoyltransferase 12a)
- zdhhc21 (zDHHC palmitoyltransferase 21)
- selenok (selenoprotein K)
- nmt2 (N-myristoyltransferase 2)
- mboat4 (membrane bound O-acyltransferase domain containing 4)
- zdhhc7 (zDHHC palmitoyltransferase 7)
- zdhhc9 (zDHHC palmitoyltransferase 9)
- zdhhc12b (zDHHC palmitoyltransferase 12b)
- zdhhc3a (zDHHC palmitoyltransferase 3a)
- zdhhc16a (zDHHC palmitoyltransferase 16a)
- zdhhc8b (zDHHC palmitoyltransferase 8b)
- zdhhc11 (zDHHC palmitoyltransferase 11)

GO term: protein lipidation
The covalent attachment of lipid groups to an amino acid in a protein.
Identifier: GO:0006497
Synonyms: lipid:protein modification; protein amino acid lipidation
Parent terms: is a protein modification process; part of lipoprotein biosynthetic process
Child terms with annotated genes: N-terminal protein lipidation (1); protein octanoylation (1); protein palmitoylation (11); protein myristoylation (1)
